Organism: Caenorhabditis elegans
Source: WormEnrichr library Phenotypes WormBase 2018
Set type: genes associated with a phenotype

Genes (54):
- Y73B3B.1 (Calponin-homology (CH) domain-containing protein)
- rme-1 (Dynamin-type G domain-containing protein)
- pfn-1 (Profilin-1)
- ecps-1 (Proteasome component Ecm29 N-terminal domain-containing protein)
- snx-1 (PX domain-containing protein)
- R09B5.11 (Facilitated glucose transporter homolog)
- Y45F3A.6 (pseudo)
- gpr-2 (G-protein regulator 2)
- scyl-1 (Protein kinase domain-containing protein)
- gpr-1 (G-protein regulator 1)
- enpl-1 (Endoplasmin homolog)
- chc-1 (putative clathrin heavy chain 1)
- ifa-1 (Intermediate filament protein A;Intermediate filament protein ifa-1)
- sec-3 (Exocyst complex component 1)
- rab-7 (Ras-related protein Rab-7a)
- cnx-1 (Calnexin)
- par-3 (PDZ domain-containing protein;Partitioning defective protein 3)
- Y57A10A.5 (SPK domain-containing protein)
- zen-4 (Kinesin-like protein)
- arx-2 (Actin-related protein 2)
- srt-60 (pseudo)
- copb-1 (Coatomer subunit beta)
- let-502 (Rho-associated protein kinase let-502)
- H31G24.1 (Basic proline-rich protein)
- npp-20 (Protein SEC13 homolog)
- jac-1 (Fibronectin type-III domain-containing protein;Juxtamembrane domain-associated catenin)
- klp-12 (Kinesin-like protein klp-12)
- R13D7.5 (pseudo)
- par-2 (RING-type domain-containing protein)
- calu-1 (EF-hand domain-containing protein;Reticulocalbin-3)
- nmy-2 (Myosin-11)
- kel-8 (BACK domain-containing protein;BTB domain-containing protein;Kelch-like protein 8)
- sec-31 (WD_REPEATS_REGION domain-containing protein)
- gsp-2 (Serine/threonine-protein phosphatase PP1-beta)
- Y73B3B.3 (Signal transduction histidine kinase)
- gdi-1 (Rab GDP dissociation inhibitor)
- mlc-4 (Myosin regulatory light chain)
- rig-4 (Protein sidekick homolog)
- plk-1 (Serine/threonine-protein kinase plk-1)
- plst-1 (Calponin-homology (CH) domain-containing protein)
- esyt-2 (C2 domain-containing protein)
- dyn-1 (Dynamin)
- klp-19 (Kinesin-like protein klp-19)
- cyk-4 (Rac GTPase-activating protein 1)
- cpn-1 (Calponin-homology (CH) domain-containing protein)
- pes-7 (Calponin-homology (CH) domain-containing protein)
- swsn-6 (Actin-related protein 4)
- W03C9.5 (PTK2)
- air-2 (Aurora/IPL1-related protein kinase 2)
- atn-1 (Alpha-actinin, sarcomeric)
- atx-2 (Ataxin-2 homolog;Sm domain-containing protein)
- F35A5.8 (BAR domain-containing protein;SH3 domain-containing GRB2-like protein B1)
- arf-1 (ADP-ribosylation factor 1-like 2)
- rga-8 (Rho-GAP domain-containing protein)

Gene list: cleavage furrow initiation defective early emb WBPhenotype:0001885
